# DDX5 (DEAD-box helicase 5)

Organism: Homo sapiens
Source: TFLink, small-scale evidence

Targets (1):
- IGF2 (insulin like growth factor 2): inferred by curator [TRRUST]; PMID 29087512, 20966046
